Organism: Homo sapiens
Source: Harmonizome dataset HMDB Metabolites of Enzymes
Set type: metabolite
Association: protein-metabolite associations by manual literature curation
Measurement: association by literature curation

Genes (42):
PEMT, PLA2G10, PLA2G1B, SELENOI, PLA2G2F, PLA2G2D, ATP8B4, PLSCR3, PLA2G2E, PLD2, PLA2G6, ATP11C, ATP8B3, PLA2G3, ATP10A, ATP8A1, PEBP1, NAPEPLD, ATP11A, PLD3, PLSCR4, PLD4, ATP11B, PEBP4, PLSCR2,
PISD, ATP10D, ATP8B1, ABHD4, ATP8B2, ATP10B, CEPT1, ATP9A, ATP8A2, PLA2G4A, PLSCR1, PLA2G5, PLA2G12B, PLA2G4B, PLSCR5, PLTP, PLD1

Gene list: PE(18:0/22:0)
Link: http://www.hmdb.ca/metabolites/HMDB09006
